GO term: L-histidine, sodium:proton antiporter activity
Species: Homo sapiens
Database: Gene Ontology annotations
Description: Enables the transfer of a solute or solutes from one side of a membrane to the other according to the reaction: H+(in) + L-histidine(out) + Na+(out) = H+(out) + L-histidine(in) + Na+(in).
Identifier: GO:0140832
Parent terms: is a L-histidine transmembrane transporter activity; is a sodium:proton antiporter activity; is a azole:proton antiporter activity; is a amino acid:monoatomic cation antiporter activity
Aspect: molecular function
Evidence codes: IEA electronic annotation; ISS sequence or structural similarity

Genes annotated directly (1):
- SLC38A3 (solute carrier family 38 member 3): enables, ISS; IEA
